Organism: Xenopus tropicalis
Source: Alliance of Genome Resources disease annotations
Evidence codes: IEA electronic annotation

Associated genes (2):
- eln1 (tropoelastin 1): implicated via orthology, IEA based on ELN (Hsa), Eln (Mmu)
- casq2 (calsequestrin 2): marker via orthology, IEA based on Casq2 (Rno)

Further genes annotated to more specific terms (21):
- baz1b (bromodomain adjacent to zinc finger domain 1B)
- bud23 (BUD23, rRNA methyltransferase and ribosome maturation factor)
- clip2 (CAP-Gly domain containing linker protein 2)
- dlg4 (discs, large homolog 4)
- dnajc30 (DnaJ heat shock protein family (Hsp40) member C30)
- eif4h (eukaryotic translation initiation factor 4H)
- fkbp6 (FKBP prolyl isomerase family member 6)
- fzd3 (frizzled class receptor 3)
- fzd9 (frizzled class receptor 9)
- gtf2i (general transcription factor IIi)
- gtf2ird1 (GTF2I repeat domain containing 1)
- limk1 (LIM domain kinase 1)
- limk2 (LIM domain kinase 2)
- lox (lysyl oxidase)
- ncf1 (neutrophil cytosolic factor 1)
- nop2 (NOP2 nucleolar protein)
- nsun5 (NOP2/Sun RNA methyltransferase 5)
- rcc1l (RCC1 like)
- rfc2 (replication factor C subunit 2)
- rfc5 (replication factor C subunit 5)
- src (SRC proto-oncogene, non-receptor tyrosine kinase)

Disease: supravalvular aortic stenosis
An aortic valve stenosis that is characterized by a narrowing of the section of the aorta just above the valve that connects the aorta to the heart.
Identifier: DOID:1929
Synonyms: aortic supravalvular stenoses; supravalvar aortic stenosis; supra-valvular aortic stenosis; SVAS
Parent terms: is a aortic valve stenosis
Child terms with annotated genes: Williams-Beuren syndrome (22)
